# regulation of melanocyte differentiation (GO:0045634)

Organism: Mus musculus
Source: miEAA, GO Annotations indirect mature

microRNAs (11):
mmu-miR-124-3p mmu-miR-136-5p mmu-miR-15a-5p mmu-miR-181a-5p mmu-miR-190a-5p mmu-miR-24-3p mmu-miR-26a-5p mmu-miR-297a-5p mmu-miR-297b-5p mmu-miR-297c-5p mmu-miR-694
